Phenotype: muscle cell of abdominal 5 dorsal acute muscle 1
Species: Drosophila melanogaster
Database: FlyBase phenotype annotations (phenotypic class, or the anatomical structure affected)
Description: Any muscle cell (FBbt:00005074) that is part of some abdominal 5 dorsal acute muscle 1 (FBbt:00058630).
Identifier: FBbt:00000820
Synonyms: A5 DA1 cell
Parent terms: is a muscle cell of A1-7 dorsal acute muscle 1; is a abdominal 5 dorsal acute muscle cell; part of abdominal 5 dorsal acute muscle 1

Genes whose perturbation gives this phenotype (10):
- Egfr (Epidermal growth factor receptor): Egfr<f1> PMID:9570772
- eve (even skipped): eve<1> PMID:10375513
- htl (heartless): htl<80> PMID:9187139
- insc (inscuteable): insc<P49> PMID:9450926
- N (Notch): N<icd.hs> PMID:9739121
- numb (numb): numb<unspecified> PMID:9739121; numb<3> PMID:9450926; numb<S52F> PMID:16139215; 4 more
- rho (rhomboid): rho<7M43> PMID:9570772
- spi (spitz): spi<1> PMID:10375513; spi<1> PMID:9570772
- vn (vein): vn<L6> (precursor) PMID:10349622; vn<10567> (precursor) PMID:10349622
- wg (wingless): wg<l-12> PMID:9621428
